Compound: HISTONE DEACETYLASE INHIBITOR
Species: Homo sapiens
Database: DGIdb

Targets (9):
- MYC (MYC proto-oncogene, bHLH transcription factor): NCI
- RET (ret proto-oncogene): NCI
- SCG5 (secretogranin V): NCI
- CDKN1C (cyclin dependent kinase inhibitor 1C): NCI
- ADAMTSL4-AS1 (ADAMTSL4 antisense RNA 1): NCI
- NR4A1 (nuclear receptor subfamily 4 group A member 1): NCI
- CXCL8 (C-X-C motif chemokine ligand 8): NCI
- APC (APC regulator of Wnt signaling pathway): NCI
- ABCB1 (ATP binding cassette subfamily B member 1): NCI
